Gene list: calsequestrin
Species: Homo sapiens
Database: Harmonizome dataset GeneRIF Biological Term Annotations
Set type: biological term
Association: gene-biological term associations from literature-supported statements describing functions of genes
Measurement: association by literature curation

Genes (8):
CALR, PLN, RYR2, JSRP1, ANKRD1, CASQ2, ATP2A2, CASQ1
